Set: AMPD1
Species: Homo sapiens
Database: Harmonizome dataset Pathway Commons Protein-Protein Interactions
Description: adenosine monophosphate deaminase 1. Adenosine monophosphate deaminase 1 catalyzes the deamination of AMP to IMP in skeletal muscle and plays an important role in the purine nucleotide cycle. Two other genes have been identified, AMPD2 and AMPD3, for the liver- and erythocyte-specific isoforms, respectively. Deficiency of the muscle-specific enzyme is apparently a common cause of exercise-induced myopathy and probably the most common cause of metabolic myopathy in the human. Alternatively spliced transcript variants encoding different isoforms have been identified in this gene.[provided by RefSeq, Feb 2010] (NCBI Entrez Gene Database, 270)
Link: http://www.ncbi.nlm.nih.gov/gene/270
Set type: interacting protein
Association: protein-protein associations from low-throughput or high-throughput protein-protein interaction data
Measurement: association by data aggregation

Genes (707):
ACACA, ACADM, ACOX1, ACTA2, ACTB, ACTBL2, ACTN1, AGL, AGO1, AGO2, AGO3, AHCY, AHNAK, AHSA1, AIFM1, ALB, ALDH1B1, ALDH2, ALDH3A2, ALDH9A1, ALDOC, ALYREF, ANAPC1, ANK2, ANXA1,
ANXA2, ANXA4, ANXA7, APOBEC3B, ARF1, ARG1, ATG3, ATG4A, ATG4B, ATG7, ATP1A1, ATP1A2, ATP5F1A, ATP5F1B, ATP5F1C, ATP5MG, ATP5PO, BAG4, BCAS2, BCKDHA, BEND5, BRIX1, BUB3, C18orf32, C1QBP,
C1QTNF9, C8orf33, CAD, CALML5, CALR, CAND1, CANX, CAPZB, CARM1, CAT, CBR3, CBS, CCT2, CCT3, CCT4, CCT5, CCT6A, CCT7, CCT8, CDC5L, CDK4, CFL1, CHD4, CHTOP, CIRBP,
CIZ1, CKB, CLIC1, CLINT1, CLTC, CLTCL1, CNN3, COA6, COPB1, COPS5, CORO1C, COXFA4, CPAP, CPSF1, CPSF6, CRKL, CSNK2A1, CSNK2A2, CSTA, CSTB, CTPS1, CTSA, CTSD, CUL1, CUL3,
CUL9, CYP2C8, CYP4Z2P, DAP3, DARS1, DAZAP1, DCD, DDB1, DDOST, DDX1, DDX17, DDX20, DDX21, DDX24, DDX27, DDX3X, DDX41, DDX5, DENND3, DGAT2L7P, DHX15, DHX30, DHX57, DHX8, DHX9,
DKC1, DLAT, DLD, DNAAF4, DNAJA1, DNAJA2, DNAJB1, DNAJC10, DNAJC7, DOCK7, DOK1, DSC2, DSG1, DSP, DUT, DYNC1H1, DYNC1LI1, ECH1, EEF1A1, EEF1A2, EEF1B2, EEF1D, EEF1G, EEF2, EFTUD2,
EIF4A1, EIF5A, EIF5A2, EIF6, ELAVL1, ENO1, ENO2, EPDR1, EPPK1, EPRS1, ERH, EWSR1, EXOSC1, EXOSC10, EXOSC2, EXOSC4, EXOSC9, EZR, F7, F8, FAM91A1, FASN, FAU, FBL, FLCN,
FLG, FLG2, FLNA, FLNB, FLNC, FNIP1, FOXK1, FOXK2, FTSJ3, FUS, FYCO1, G3BP1, GABARAP, GABARAPL1, GABARAPL2, GAPDH, GAR1, GART, GFAP, GGH, GLA, GLO1, GMDS, GMPPA, GMPS,
GNL3, GPC4, GPC6, GPI, GRB2, GRSF1, GRWD1, GSN, GSTP1, GTF2I, GYG1, GYS1, H1-0, H1-10, H1-2, H2AC4, H2AZ2, H2BC13, H2BC21, H4C6, HACD3, HADHA, HADHB, HAT1, HERC2,
HLA-B, HNRNPA0, HNRNPA1, HNRNPA2B1, HNRNPA3, HNRNPAB, HNRNPC, HNRNPCL1, HNRNPD, HNRNPDL, HNRNPF, HNRNPH1, HNRNPH2, HNRNPH3, HNRNPK, HNRNPL, HNRNPM, HNRNPR, HNRNPU, HNRNPUL1, HNRNPUL2, HP1BP3, HPRT1, HSD17B10, HSD17B4,
HSDL2, HSP90AA1, HSP90AA2P, HSP90AB1, HSP90AB2P, HSP90B1, HSPA1B, HSPA1L, HSPA4, HSPA4L, HSPA5, HSPA6, HSPA7, HSPA8, HSPA9, HSPB1, HSPD1, HSPE1, HSPH1, HUWE1, IARS1, IGF2BP1, IGF2BP2, IGF2BP3, IGHG2,
IGHM, IGKV1-5, ILF2, ILF3, IMPDH2, IPO5, IQCB1, IQGAP2, IQSEC1, IRS4, JUP, KARS1, KBTBD6, KCNH2, KEAP1, KHDRBS1, KHSRP, KLHL12, KPNA2, KRT1, KRT10, KRT13, KRT14, KRT16, KRT17,
KRT2, KRT24, KRT27, KRT3, KRT4, KRT5, KRT6A, KRT6B, KRT6C, KRT71, KRT75, KRT76, KRT77, KRT78, KRT82, KRT9, KYAT3, LARP1, LDHA, LETM2, LGALS3BP, LGALS7B, LGMN, LLGL1, LMNA,
LRRC47, LSM2, LTV1, LUC7L2, LYAR, MAP1A, MAP1B, MAP1LC3A, MAP1LC3B, MAP1S, MAP4, MAP7D1, MARS1, MAT2A, MATR3, MCCC2, MCM3, MCM5, MDH2, MIF, MMP2, MOV10, MPP2, MRPS11, MRPS14,
MRPS22, MSH6, MTAP, MTHFD1, MTHFD1L, MTREX, MYBBP1A, MYCBP2, MYH2, MYH9, MYL6, MYO1B, NACA, NAP1L1, NBR1, NCOA5, NCOA7, NEDD4, NEK1, NEK9, NFKB1, NIF3L1, NIP7, NIPSNAP1, NIPSNAP2,
NKRF, NME1, NONO, NOP2, NPM1, NSMAF, NUCLEOLIN, NUDT1, NUDT16L1, NUDT21, NUP210, NUP214, NUP88, NXF1, OAT, PABPC1, PABPC4, PABPN1, PAICS, PCBD1, PCBP1, PCBP2, PCMT1, PCNA, PDCD6,
PDCD6IP, PDHB, PDIA3, PDIA6, PDXK, PEF1, PFN1, PFN2, PGAM2, PGK1, PHB1, PHB2, PHGDH, PIP, PKM, PKP1, PLEC, PLOD1, PLOD3, PLRG1, PLS3, POF1B, POFUT2, POLR1A, POLR2A,
PPA1, PPAT, PPIA, PPP1CC, PPP2CA, PPP2R1A, PPP2R2B, PRDX1, PRDX2, PRDX3, PRDX4, PRDX6, PRH2, PRKAA1, PRKAG1, PRKAR2A, PRKCI, PRKCZ, PRKDC, PRMT1, PRMT5, PRPF19, PRPF38B, PRPF39, PRPF6,
PRPF8, PRPH, PRRC2C, PSMA6, PSMB1, PSMB2, PSMB5, PSMC3, PSMC4, PSME3, PTBP1, PUF60, PURA, PWP1, QPCT, RAB15, RAB1A, RAB33B, RAB39A, RAB3GAP2, RAB7A, RANBP2, RANBP6, RASSF1, RASSF5,
RBBP4, RBBP6, RBM12B, RBM14, RBM15, RBM15B, RBM22, RBM28, RBM3, RBM34, RBM39, RBMX, RBMXL2, RCBTB1, RCC2, RCN2, RDX, RFC5, RNMT, RNPS1, RO60, RPF2, RPL10, RPL10A, RPL10L,
RPL11, RPL12, RPL13, RPL13A, RPL14, RPL15, RPL18, RPL18A, RPL19, RPL21, RPL22, RPL23, RPL23A, RPL24, RPL26L1, RPL27, RPL28, RPL3, RPL30, RPL31, RPL36, RPL37A, RPL38, RPL4, RPL5,
RPL6, RPL7A, RPL7L1, RPL8, RPLP0, RPLP1, RPLP2, RPN1, RPS10, RPS13, RPS14, RPS15A, RPS16, RPS17, RPS18, RPS19, RPS2, RPS20, RPS23, RPS24, RPS25, RPS3, RPS4X, RPS5, RPS6,
RPS7, RPS8, RPS9, RPTN, RRP1, RRS1, RSL1D1, RTCB, RUVBL1, RUVBL2, S100A11, S100A16, S100A8, S100A9, SAFB, SAFB2, SAMHD1, SDHA, SDHB, SEC23A, SEC23B, SEC24A, SEC24B, SEC24C, SEC61A1,
SERBP1, SERPINB13, SERPINB2, SERPINB3, SERPINB4, SET, SF3A1, SF3B1, SF3B3, SFN, SFPQ, SHMT1, SLC16A1, SLC25A13, SLC25A3, SLC25A5, SLC25A6, SLK, SMARCB1, SMARCC2, SNRNP200, SNRNP70, SNRPA, SNRPB, SNRPC,
SNRPD1, SNRPD2, SNRPD3, SNRPE, SNRPG, SPTAN1, SPTBN1, SQSTM1, SRP14, SRP9, SRPX, SRRM2, SRRT, SRSF1, SRSF10, SRSF2, SRSF3, SRSF4, SRSF5, SRSF7, SRSF9, SSB, SSBP1, SSR4, STBD1,
STK3, STK4, STRBP, SUPT16H, SYNCRIP, TAF15, TAGLN2, TARDBP, TBC1D15, TBC1D2B, TCP1, TECR, TEFM, TENM3, TEX10, TF, TFG, TGM1, TGM3, THOC6, TIA1, TIAL1, TIMM50, TMED10, TMEM160,
TNRC6B, TOP1, TPI1, TPR, TRA2A, TRAP1, TRIM21, TRIM28, TRIM41, TSR1, TSR2, TTN, TUBA1C, TUBA3C, TUBA4A, TUBB, TUBB1, TUBB2A, TUBB4B, TUFM, TXN, U2AF1, U2AF2, U2SURP, UBA52,
UBE2L3, UNC80, VDAC2, VIM, VTN, WBP2, WDFY3, WDR11, WDR45B, WDR48, WDR77, XPNPEP3, XRCC5, XRCC6, XRN2, YAE1, YBX1, YBX3, YLPM1, YTHDC2, YTHDF2, YWHAB, YWHAE, YWHAQ, YWHAZ,
ZC3H4, ZC3HAV1L, ZCCHC8, ZNF207, ZNF326, ZNF510, ZNF638
